Klebsiella pneumonia
Homo sapiens, Rat Genome Database disease ontology annotations

A bacterial pneumonia involving Klebsiella pneumoniae infection. Patients with Klebsiella pneumonia tend to cough up a characteristic sputum that is said to resemble red-currant jelly. Klebsiella pneumonia tends to affect people with underlying diseases, such as alcoholism, diabetes and chronic lung disease. The symptoms include high fever, rigors and pleuritic pain, and hemoptysis.

Identifier: DOID:13272
Synonyms: pneumonia due to Klebsiella pneumoniae; pneumonia due to Klebsiella pneumoniae (disorder)
Parent terms: is a bacterial pneumonia; is a Klebsiella Infections
Evidence codes: HEP high-throughput expression pattern; ISO sequence orthology

Genes annotated directly (9):
- LCN2 (lipocalin 2): ISO PMID:19342674; ISO PMID:25234944 | ameliorates, ISO PMID:19342674 | exacerbates, ISO PMID:19342674; ISO PMID:25234944; ISO PMID:29633303
- IFNGR1 (interferon gamma receptor 1): disease progression, HEP PMID:38898888
- CXCL8 (C-X-C motif chemokine ligand 8): ISO PMID:11207292
- IFNGR2 (interferon gamma receptor 2): disease progression, HEP PMID:38898888
- IL23A (interleukin 23 subunit alpha): severity, ISO PMID:16157683
- TREM1 (triggering receptor expressed on myeloid cells 1): disease progression, ISO PMID:24396044
- PLAC8 (placenta associated 8): severity, ISO PMID:17404296
- CHIT1 (chitinase 1): ISO PMID:29891554
- IRAK3 (interleukin 1 receptor associated kinase 3): ISO PMID:20864681 | severity, ISO PMID:22729155
